# PMC5728719-elife-28415-fig4-data1.xlsx-DEG Info HH15 Lead Like Up txt-Name

Organism: Homo sapiens
Source: Enrichr library Rummagene signatures
Set type: gene sets mined from supplementary tables of open-access papers
Resource: https://rummagene.com/

Labelled up (48):
ABCC2, ACVRL1, ALX1, BARX1, BEST3, CPED1, CSPG4, CXCL12, DLX1, DLX5, DLX6, EVI2A, EXPH5, FGL1, FHL5, GABRG2, GAL, GLDN, GUCY1A2, INPP4B, KCNK9, MAB21L1, MAB21L2, MME, NMNAT3,
OVCH2, PCP4, PLVAP, PPP1R14C, RASGRP3, RBP1, S1PR4, SCN2A, SEMA5B, SH2D5, SLC67A1, SPRY4, SPTB, STK31, STOM, SYNE3, TFAP2C, TRPV3, TSC22D3, VGLL3, WNT5A, ZDHHC2, ZNF804B

Study: PMC5728719
